# PCF11 (PCF11 cleavage and polyadenylation factor subunit) (part 1 of 2)

Organism: Homo sapiens
Source: TFLink, small- and large-scale evidence

Targets (5732):
AAAS, AACS, AAGAB, AAMDC, AANAT, AAR2, AARS2, AARSD1, AASDH, ABCA2, ABCA3, ABCA7, ABCB6, ABCB7, ABCB9, ABCC10, ABCC3, ABCC4, ABCC5, ABCD1, ABCD3, ABCF1, ABCF2, ABCF3, ABCG2,
ABHD11, ABHD14B, ABHD15, ABHD16A, ABHD17B, ABHD17C, ABHD8, ABI1, ABL2, ABLIM1, ABR, ABTB1, ACAA1, ACACA, ACACB, ACAD9, ACADM, ACADS, ACADVL, ACAP1, ACAP3, ACAT2, ACBD4, ACBD5, ACBD6,
ACE, ACIN1, ACLY, ACOT8, ACOX3, ACP2, ACSBG2, ACSF3, ACTA2, ACTB, ACTG1, ACTMAP, ACTN1, ACTN3, ACTN4, ACTR1B, ACTR3C, ACTR8, ACVR2B, ACY1, ACYP2, ADAM11, ADAM15, ADAM17, ADAM8,
ADAMTS1, ADAMTS10, ADAMTS14, ADAMTSL1, ADAMTSL4, ADAMTSL5, ADAP1, ADAP2, ADAR, ADARB1, ADARB2, ADAT1, ADAT2, ADAT3, ADCK5, ADCY6, ADCY7, ADGRA2, ADGRB2, ADGRF3, ADGRG1, ADGRG2, ADGRG6, ADGRL1, ADIPOR1,
ADIPOR2, ADK, ADM, ADNP, ADO, ADORA1, ADORA2A, ADPGK, ADPRHL1, ADPRM, ADPRS, ADRM1, ADSL, ADSS1, ADSS2, ADTRP, AEBP2, AFF4, AFG1L, AGBL2, AGBL5, AGER, AGFG1, AGL, AGO2,
AGO3, AGPAT2, AGPAT3, AHCY, AHCYL1, AHCYL2, AHDC1, AHNAK, AHNAK2, AHRR, AHSA2P, AIF1L, AIFM2, AIFM3, AIMP1, AIMP2, AIRIM, AJM1, AK1, AK6, AK8, AKAP10, AKAP11, AKAP8, AKAP8L,
AKIRIN1, AKNA, AKR1A1, AKR1D1, AKT1S1, AKT2, ALDH3A1, ALDH3B1, ALDH5A1, ALDH7A1, ALDH9A1, ALDOA, ALG1, ALG10, ALG10B, ALG3, ALG5, ALKBH2, ALKBH3, ALKBH5, ALKBH7, ALOXE3, ALPL, AMBP, AMDHD1,
AMDHD2, AMH, AMIGO3, AMOTL1, AMOTL2, AMPD2, AMPD3, AMZ2, ANAPC15, ANAPC16, ANAPC4, ANAPC5, ANG, ANGEL1, ANGEL2, ANKFY1, ANKH, ANKMY1, ANKRD10, ANKRD11, ANKRD12, ANKRD13B, ANKRD13C, ANKRD13C-DT, ANKRD16,
ANKRD17, ANKRD18B, ANKRD24, ANKRD27, ANKRD28, ANKRD36, ANKRD36B, ANKRD37, ANKRD40, ANKRD42, ANKRD44, ANKRD46, ANKRD49, ANKRD52, ANKRD54, ANKS3, ANO1, ANO10, ANP32A, ANP32B, ANP32D, ANP32E, ANTKMT, ANXA11, ANXA2,
ANXA2R, ANXA6, ANXA7, AOPEP, AOX1, AP1G2, AP2M1, AP2S1, AP3B1, AP3S2, AP4B1, AP4E1, AP4M1, AP4S1, AP5S1, AP5Z1, APAF1, APBA3, APBB3, APC2, APEH, API5, APIP, APOE, APOLD1,
APOO, APPBP2, APPL1, APRT, APTX, AQP1, AQP7, AQR, ARAF, AREL1, ARF1, ARF3, ARF6, ARFGAP2, ARFGAP3, ARFRP1, ARGLU1, ARHGAP22, ARHGAP24, ARHGAP27, ARHGAP29, ARHGAP4, ARHGAP45, ARHGAP5, ARHGDIA,
ARHGEF1, ARHGEF10L, ARHGEF11, ARHGEF12, ARHGEF15, ARHGEF16, ARHGEF17, ARHGEF18, ARHGEF19, ARHGEF2, ARHGEF7, ARID1A, ARID1B, ARID3A, ARID5B, ARIH1, ARK2N, ARL14EP, ARL15, ARL16, ARL2, ARL2-SNX15, ARL2BP, ARL4A, ARL5B,
ARL5C, ARL6IP1, ARL6IP4, ARL6IP6, ARL8B, ARMC10, ARMC5, ARMC7, ARMH3, ARPC1A, ARPC1B, ARPC4, ARPC4-TTLL3, ARPC5L, ARRB1, ARRDC1, ARRDC3, ARSA, ARSB, ARSG, ARSJ, ART5, ARVCF, ASB1, ASB2,
ASB3, ASB6, ASCC1, ASF1A, ASF1B, ASL, ASMTL, ASPDH, ASPH, ASPSCR1, ASS1, ASTE1, ASXL1, ATAD1, ATAD2, ATAD3A, ATAT1, ATCAY, ATE1, ATF1, ATF3, ATF4, ATF5, ATF6, ATF6B,
ATF7IP, ATG101, ATG16L1, ATG16L2, ATG3, ATG4D, ATL2, ATL3, ATMIN, ATN1, ATOH8, ATOSA, ATOX1, ATP13A2, ATP13A3, ATP1A1, ATP1B3, ATP2A2, ATP2B1, ATP2C1, ATP2C2, ATP5F1B, ATP5F1D, ATP5F1E, ATP5IF1,
ATP5MC1, ATP5MC3, ATP5ME, ATP5MF, ATP5MF-PTCD1, ATP5MG, ATP5MJ, ATP5PF, ATP6AP1, ATP6AP1L, ATP6V0A2, ATP6V0B, ATP6V0C, ATP6V0E1, ATP6V1D, ATP6V1E1, ATP6V1E2, ATP6V1G1, ATP6V1G2, ATP8B3, ATPAF1, ATR, ATRAID, ATRIP, ATXN10,
ATXN1L, ATXN2, ATXN2L, ATXN3, ATXN7L3, AUNIP, AURKA, AUTS2, AVPI1, AVPR2, AXDND1, AXL, AZI2, AZIN1, AZIN2, B3GALNT2, B3GALT4, B3GAT3, B3GNT2, B3GNT3, B4GALNT1, B4GALT2, B4GALT4, B4GALT7, B4GAT1,
BAD, BAG1, BAG2, BAG3, BAG6, BAHCC1, BAHD1, BAIAP2L1, BAIAP3, BANF1, BANP, BAP18, BASP1, BATF3, BAZ1B, BAZ2A, BBC3, BBOF1, BBS1, BCAP29, BCAP31, BCAR1, BCAR3, BCKDHB, BCKDK,
BCL2L1, BCL2L11, BCL2L12, BCL2L13, BCL2L14, BCL3, BCL7B, BCL7C, BCL9L, BCOR, BCS1L, BEGAIN, BEND3, BEND6, BET1L, BFAR, BHLHE40, BICD1, BICD2, BICRAL, BIRC3, BIRC5, BIRC6, BIVM, BLMH,
BLOC1S1, BLOC1S3, BLOC1S6, BLTP2, BLTP3A, BMAL1, BMERB1, BMI1, BMPR1A, BMS1, BNIP1, BNIP2, BNIP3, BNIPL, BOD1, BOD1L1, BOLA1, BOLA3, BORCS5, BORCS8, BPIFB1, BPIFB4, BPTF, BRAF, BRAP,
BRD10, BRD2, BRD3OS, BRD4, BRD9, BRF1, BRF2, BRI3, BRICD5, BRINP3, BRIP1, BRIX1, BRK1, BRME1, BRMS1, BRPF1, BRPF3, BRWD1, BRWD3, BSCL2, BSG, BTBD2, BTBD6, BTF3L4, BTG1,
BTG2, BTK, BTRC, BUB3, BUD13, BUD23, BYSL, BZW1, C11orf68, C11orf86, C11orf91, C11orf98, C12orf57, C15orf40, C15orf62, C16orf46, C16orf95, C17orf58, C17orf75, C18orf32, C19orf12, C19orf25, C19orf33, C19orf38, C19orf53,
C1GALT1C1, C1orf105, C1orf159, C1orf167, C1orf216, C1orf52, C1orf53, C1orf56, C1QTNF1, C1QTNF6, C1R, C1RL, C2, C20orf204, C21orf58, C22orf23, C22orf39, C2CD2L, C2CD4C, C2CD5, C2orf15, C2orf42, C2orf68, C2orf76, C2orf92,
C3, C4BPB, C4orf46, C5AR1, C5AR2, C5orf15, C5orf24, C5orf34, C6orf120, C6orf132, C6orf136, C6orf47, C6orf62, C7orf25, C8G, C8orf33, C8orf76, C8orf82, C9orf85, CA9, CAB39, CABLES1, CACNA1A, CACNA2D4, CACNB2,
CACNB3, CACTIN, CACUL1, CACYBP, CAD, CAGE1, CALCOCO1, CALM1, CALM2, CALM3, CALML4, CALR, CALU, CAMK1D, CAMK2D, CAMK2G, CAMK2N1, CAMKMT, CAMLG, CAMSAP2, CAMSAP3, CAMTA1, CAMTA2, CAND2, CANT1,
CANX, CAP1, CAP2, CAPG, CAPN1, CAPN15, CAPN2, CAPNS1, CAPRIN1, CAPS, CAPS2, CAPZA2, CARD10, CARD14, CARD19, CARD8, CARHSP1, CARM1, CARMIL2, CARS2, CASC3, CASD1, CASKIN2, CASP10, CASP2,
CASP6, CAST, CASTOR1, CASTOR3P, CATSPER1, CATSPERD, CATSPERG, CATSPERQ, CAV1, CBFA2T3, CBFB, CBX2, CBX3, CBX4, CBX5, CBX7, CBX8, CC2D1A, CC2D1B, CC2D2B, CCAR2, CCDC102A, CCDC106, CCDC107, CCDC112,
CCDC116, CCDC117, CCDC12, CCDC121, CCDC125, CCDC137, CCDC138, CCDC142, CCDC148, CCDC154, CCDC159, CCDC169, CCDC18, CCDC183, CCDC194, CCDC22, CCDC24, CCDC30, CCDC33, CCDC34, CCDC38, CCDC43, CCDC57, CCDC59, CCDC6,
CCDC61, CCDC62, CCDC7, CCDC78, CCDC80, CCDC85C, CCDC88A, CCDC9, CCDC90B, CCDC91, CCDC97, CCL2, CCL24, CCL26, CCN1, CCN5, CCNC, CCND1, CCNDBP1, CCNE2, CCNI, CCNL1, CCNL2, CCNO, CCNP,
CCNT1, CCNY, CCPG1, CCR10, CCSAP, CCT4, CCT7, CCT8, CCZ1, CCZ1B, CD109, CD151, CD209, CD22, CD24, CD276, CD2BP2, CD320, CD44, CD55, CD58, CD59, CD63, CD68, CD70,
CD82, CD83, CD9, CDA, CDAN1, CDC123, CDC14B, CDC20, CDC25B, CDC25C, CDC37, CDC37L1, CDC42, CDC42BPA, CDC42BPG, CDC42EP2, CDC42EP4, CDC42SE1, CDC45, CDC6, CDCA3, CDH1, CDH24, CDH5, CDHR2,
CDIPT, CDK1, CDK10, CDK11A, CDK11B, CDK12, CDK13, CDK16, CDK17, CDK18, CDK19, CDK2AP2, CDK4, CDK5, CDK5R1, CDK5RAP2, CDK5RAP3, CDK9, CDKL3, CDKN1A, CDKN1B, CDKN1C, CDKN2A, CDKN2B, CDKN2C,
CDKN2D, CDPF1, CDR2, CDR2L, CDT1, CDV3, CDYL2, CEACAM19, CEBPB, CEBPD, CEBPZOS, CELF1, CELF5, CELF6, CELSR3, CEMIP, CEMIP2, CEMP1, CENATAC, CEND1, CENPB, CENPBD1P, CENPH, CENPL, CENPP,
CENPT, CENPX, CEP120, CEP192, CEP295, CEP41, CEP57, CEP68, CEP72, CEP76, CEP95, CERCAM, CERS1, CERS4, CES2, CFAP119, CFAP141, CFAP157, CFAP206, CFAP298, CFAP410, CFAP418, CFAP52, CFAP57, CFAP68,
CFAP69, CFB, CFD, CFL1, CGAS, CHAC1, CHAC2, CHAF1B, CHAMP1, CHCHD10, CHCHD3, CHD1, CHD1L, CHD2, CHD8, CHD9, CHEK1, CHERP, CHGA, CHLSN, CHML, CHMP1B, CHMP2A, CHMP2B, CHMP4A,
CHMP4B, CHMP4C, CHMP5, CHMP7, CHP1, CHRAC1, CHRD, CHRM4, CHRNA3, CHRND, CHRNG, CHST12, CHST14, CHST15, CHTF18, CHTF8, CHTOP, CHUK, CIAO2A, CIC, CIITA, CIMIP2A, CINP, CIP2A, CIPC,
CIRBP, CIROZ, CISD1, CISD3, CITED2, CITED4, CIZ1, CKB, CKLF, CKLF-CMTM1, CKS1B, CKS2, CLASP1, CLCC1, CLCN2, CLCN7, CLCNKA, CLDN4, CLDN6, CLDN7, CLDND1, CLDND2, CLIC1, CLIC3, CLIP1,
CLIP2, CLK1, CLK3, CLN5, CLN8, CLP1, CLPB, CLSTN1, CLTA, CLTC, CLTCL1, CLU, CMC1, CMC2, CMC4, CMTM6, CNBD2, CNBP, CNGB1, CNIH2, CNKSR1, CNN1, CNNM3, CNOT12, CNOT6,
CNOT6L, CNOT8, CNP, CNPY2, CNPY4, CNST, CNTFR, CNTNAP1, COASY, COBL, COBLL1, COG1, COG2, COG4, COG8, COIL, COL11A2, COL12A1, COL16A1, COL17A1, COL26A1, COL27A1, COL4A1, COL4A2, COL6A3,
COLGALT1, COMMD1, COMMD2, COMMD5, COMMD7, COMT, COMTD1, COP1, COPA, COPB1, COPG1, COPRS, COPS2, COPS4, COPS5, COPS6, COPS7B, COPS8, COPS9, COQ3, COQ5, COQ7, COQ8B, COQ9, CORO1B,
CORO1C, CORO2A, CORO7, COTL1, COX14, COX15, COX16, COX17, COX18, COX19, COX20, COX5A, COX7A2, COX8A, COXFA4, CPEB4, CPM, CPNE2, CPNE5, CPNE8, CPQ, CPS1, CPSF1, CPSF4, CPSF7,
CPT1B, CPT1C, CPT2, CPTP, CRABP2, CRACR2B, CRADD, CRAT, CRB1, CRB2, CRBN, CRCP, CREB1, CREB3, CREB3L4, CREBBP, CREBZF, CREG2, CRELD1, CRIM1, CRIP1, CRISPLD2, CRK, CRLF1, CRTC1,
CRTC2, CRYGN, CS, CSAD, CSDC2, CSF3R, CSGALNACT1, CSK, CSKMT, CSNK1D, CSNK1E, CSNK1G1, CSNK2A1, CSNK2A2, CSNK2B, CSPP1, CSRNP1, CSRNP2, CSRP1, CST6, CSTB, CSTF1, CSTPP1, CT62, CTBP1,
CTBS, CTC1, CTDNEP1, CTDP1, CTDSP1, CTF1, CTNNA1, CTNNAL1, CTNNB1, CTPS1, CTSA, CTSZ, CTU1, CTU2, CTXN1, CUEDC1, CUL2, CUL4A, CUL7, CUL9, CUTA, CUX1, CWC15, CWC27, CWF19L2,
CXorf38, CXorf58, CXXC1, CXXC5, CYB561, CYB561A3, CYB561D1, CYB561D2, CYB5B, CYB5D1, CYB5D2, CYB5R3, CYBA, CYBC1, CYC1, CYCS, CYGB, CYLD, CYP1A1, CYP1B1, CYP27B1, CYREN, CYRIB, CYSRT1, CYTH1,
CYTH2, CZIB, D2HGDH, DAB1, DAD1, DAG1, DAGLB, DALRD3, DAP, DAPK3, DAZAP1, DAZAP2, DBI, DBN1, DBP, DCAF1, DCAF11, DCAF13, DCAF17, DCAF6, DCAKD, DCDC2B, DCLRE1B, DCTN2, DCTN5,
DCTN6, DCTPP1, DCUN1D2, DCUN1D4, DCXR, DDAH2, DDB1, DDB2, DDHD2, DDIAS, DDIT3, DDIT4, DDOST, DDR1, DDT, DDX1, DDX11, DDX18, DDX19B, DDX21, DDX23, DDX31, DDX39A, DDX39B, DDX3X,
DDX41, DDX46, DDX5, DDX50, DDX51, DDX54, DDX55, DDX56, DDX59, DDX6, DEAF1, DECR1, DECR2, DEDD, DEF8, DELE1, DENND2B, DENND3, DENND4B, DENND5B, DENND6B, DEPDC5, DERA, DERL2, DERPC,
DET1, DGAT1, DGAT2, DGCR6L, DGCR8, DGKA, DGKH, DGKZ, DGUOK, DHCR24, DHCR7, DHFR, DHPS, DHRS11, DHRS12, DHRS13, DHRS3, DHRS7, DHRS7C, DHRSX, DHX16, DHX30, DHX33, DHX35, DHX37,
DHX38, DHX58, DHX8, DIABLO, DIAPH1, DIAPH3, DIDO1, DIO2, DIP2A, DIPK1B, DIXDC1, DKK1, DKKL1, DLD, DLEC1, DLEU1, DLG1, DLK2, DLST, DMAC2L, DMAP1, DMPK, DMTF1, DNAAF2, DNAAF3,
DNAAF5, DNAAF8, DNAH11, DNAI4, DNAI7, DNAJA1, DNAJA3, DNAJB1, DNAJB11, DNAJB12, DNAJB14, DNAJB2, DNAJB4, DNAJB6, DNAJC10, DNAJC11, DNAJC14, DNAJC17, DNAJC21, DNAJC25, DNAJC25-GNG10, DNAJC27, DNAJC30, DNAJC4, DNAJC5,
DNAJC6, DNAJC7, DNAJC8, DNASE1L1, DNASE1L2, DNLZ, DNM1, DNM2, DNMT1, DNMT3B, DNPH1, DNTTIP1, DNTTIP2, DOC2A, DOCK1, DOCK10, DOCK5, DOCK6, DOCK7, DOCK9, DOHH, DOK1, DOK4, DOLPP1, DONSON,
DPCD, DPEP1, DPF1, DPF2, DPH1, DPH5, DPH6, DPH7, DPM2, DPP3, DPP7, DPP8, DPP9, DPY19L3, DPY19L4, DPY30, DPYSL2, DRAM1, DRAP1, DRC4, DRC8, DRG1, DRG2, DSC2, DSCR4,
DSCR8, DSE, DSEL, DSN1, DSP, DST, DSTYK, DTL, DTWD1, DTWD2, DTX4, DTYMK, DUS1L, DUS3L, DUSP10, DUSP12, DUSP14, DUSP16, DUSP2, DUSP28, DUSP3, DUSP5, DUSP6, DUSP7, DUSP8,
DUSP9, DUT, DVL1, DVL2, DVL3, DXO, DYNC1LI1, DYNC2I1, DYNC2I2, DYNLL1, DYNLRB1, DYNLRB2, DYNLT2B, DYRK1A, DYRK1B, DYRK2, DZIP3, E2F3, E2F4, E4F1, EARS2, ECD, ECE2, ECEL1, ECHS1,
ECI1, ECI2, ECM1, ECT2, EDC4, EDEM1, EDEM3, EED, EEF1A1, EEF1AKMT1, EEF1AKMT2, EEF1AKMT3, EEF1AKMT4, EEF1AKMT4-ECE2, EEF1D, EEF1G, EEF2, EEFSEC, EEIG1, EFCAB11, EFCAB13, EFCAB14, EFCAB7, EFEMP2, EFHC1,
EFNA3, EFNA4, EFNB3, EFR3B, EGFL7, EGFR, EGLN2, EGLN3, EHBP1, EHBP1L1, EHD1, EHD2, EHMT1, EHMT2, EID3, EIF1, EIF1AD, EIF1B, EIF2AK1, EIF2AK4, EIF2B2, EIF2B3, EIF2B5, EIF2D, EIF2S1,
EIF3A, EIF3B, EIF3D, EIF3F, EIF3G, EIF4A1, EIF4A2, EIF4B, EIF4E2, EIF4EBP3, EIF4ENIF1, EIF4G1, EIF4G2, EIF4H, EIF5A, EIF5B, EIF6, ELAC1, ELANE, ELAVL1, ELAVL2, ELF1, ELF3, ELF4, ELFN2,
ELK1, ELK4, ELL, ELMO3, ELOA, ELOB, ELOC, ELOVL1, ELP5, ELP6, EMC2, EMC3, EMD, EME2, EMID1, EML1, EML2, EML3, EMP2, EMP3, ENAH, ENKUR, ENO1, ENO3, ENOPH1,
ENOSF1, ENPP3, ENTPD4, ENTREP3, ENY2, EOGT, EP300, EP400, EP400P1, EPB41L2, EPB41L4A, EPB41L4B, EPC1, EPHA10, EPHB4, EPM2AIP1, EPN1, EPOR, EPPK1, EPRS1, EPS15, EPS8L1, ERAP1, ERBB2, ERBB3,
ERBIN, ERC1, ERCC1, ERCC3, ERCC5, ERCC6, ERCC6L2, ERCC8, ERF, ERGIC1, ERI2, ERLIN1, ERMAP, ERMP1, ERN1, ERP29, ERP44, ERVK3-1, ESAM, ESPN, ESR2, ESRRA, ESYT1, ESYT2, ETAA1,
ETFB, ETFDH, ETFRF1, ETHE1, ETNK1, ETS2, ETV2, ETV3, ETV4, EVA1B, EVA1C, EVI5, EVI5L, EVL, EVPLL, EWSR1, EXD1, EXD3, EXO1, EXOC2, EXOC3, EXOC3L4, EXOC5, EXOC7, EXOG,
EXOSC10, EXOSC3, EXOSC4, EXOSC6, EXOSC7, EXOSC8, EXOSC9, EXT2, EXTL2, EXTL3, EYS, EZH2, EZR, F2, FAAP100, FAAP20, FADS1, FADS2, FAF1, FAH, FAHD1, FAM110A, FAM110B, FAM114A2, FAM117B,
FAM120C, FAM131A, FAM131C, FAM133B, FAM13A, FAM149B1, FAM151B, FAM174B, FAM174C, FAM180B, FAM193A, FAM193B, FAM199X, FAM20B, FAM20C, FAM219B, FAM222B, FAM227B, FAM228B, FAM229A, FAM234A, FAM24B, FAM25A, FAM25C, FAM25G,
FAM3A, FAM3C, FAM53B, FAM53C, FAM76B, FAN1, FANCA, FANCC, FANCD2, FANCG, FAR1, FARP1, FARP2, FAS, FASN, FASTK, FAT1, FBF1, FBH1, FBLN2, FBN3, FBRS, FBXL12, FBXL13, FBXL14,
FBXL17, FBXL18, FBXL19, FBXL20, FBXL3, FBXL5, FBXL6, FBXL8, FBXO11, FBXO15, FBXO2, FBXO21, FBXO22, FBXO30, FBXO31, FBXO34, FBXO44, FBXO5, FBXO7, FBXW4, FBXW5, FBXW8, FBXW9, FCER2, FCF1,
FCHO1, FCHO2, FCHSD2, FDFT1, FDPS, FDX2, FDXACB1, FDXR, FEM1A, FEM1B, FEM1C, FERMT2, FERMT3, FGD2, FGD4, FGF17, FGF22, FGFR2, FGFR3, FGFR4, FGFRL1, FGGY, FHAD1, FHDC1, FHIP2A,
FHIP2B, FIBCD1, FIBP, FIRRM, FIS1, FIZ1, FKBP10, FKBP2, FKBP4, FKBP7, FKBP8, FKBP9, FKBPL, FKTN, FLAD1, FLII, FLNA, FLNB, FLOT1, FLOT2, FLT3LG, FLVCR1, FLYWCH2, FMC1, FMNL1,
FMO5, FMR1, FNBP1, FNBP4, FNDC3A, FNDC3B, FOS, FOSL2, FOXA1, FOXA3, FOXC1, FOXF2, FOXH1, FOXJ2, FOXJ3, FOXK1, FOXK2, FOXL1, FOXM1, FOXN2, FOXN3, FOXO3, FOXO6, FOXP2, FOXRED2,
FPGS, FRA10AC1, FRMD8, FRS3, FSCN1, FSCN2, FSCN3, FSIP1, FSTL3, FTCDNL1, FTH1, FUBP1, FUBP3, FUCA1, FUOM, FURIN, FUS, FUT8, FXN, FXYD5, FYN, FZD9, FZR1, G2E3, G3BP1,
G6PC3, G6PD, GAA, GAB1, GABARAP, GABARAPL1, GABPB1, GABPB2, GADD45A, GADD45B, GADD45GIP1, GALE, GALK1, GALK2, GALNS, GALNT1, GALNT10, GALNT11, GALNT6, GALNT7, GAMT, GANAB, GAPDH, GARRE1, GARS1,
GART, GAS1, GAS2L1, GAS2L2, GATA1, GATA2, GATA6, GATAD2A, GATC, GBA1, GBA2, GBF1, GCAT, GCC1, GCFC2, GCGR, GCH1, GCHFR, GCLM, GCN1, GDA, GDAP1, GDF1, GDF15, GDI1,
GDI2, GDPD3, GDPD5, GDPGP1, GEMIN6, GEMIN7, GEN1, GET3, GET4, GFAP, GFER, GFI1B, GFM1, GFM2, GFOD1, GFPT2, GFUS, GGA1, GGA2, GGA3, GGACT, GGCT, GGN, GGNBP2, GGT1,
GHRH, GINS3, GINS4, GIPC2, GIT1, GK5, GLCCI1, GLE1, GLI4, GLIPR1L2, GLMN, GLOD4, GLP2R, GLRX, GLRX2, GLS2, GLT8D1, GLT8D2, GLUD1, GLYR1, GMCL1, GMDS, GMEB2, GMFB, GMIP,
GMNN, GMPPB, GMPS, GNA11, GNAI2, GNAL, GNAS, GNB1L, GNB2, GNB3, GNB4, GNB5, GNE, GNG3, GNG5, GNL1, GNL3L, GNPDA1, GNPDA2, GNPTG, GOLIM4, GOLPH3, GON4L, GORAB, GORASP2,
GOSR1, GOSR2, GOT2, GP6, GP9, GPAA1, GPANK1, GPATCH4, GPBP1, GPBP1L1, GPC1, GPD2, GPI, GPM6A, GPN1, GPN2, GPR107, GPR108, GPR137, GPR157, GPR161, GPR17, GPR21, GPR35, GPRC5A,
GPRC5C, GPRIN1, GPS1, GPS2, GPSM1, GPSM3, GPT, GPX1, GPX4, GRAMD1A, GRAMD2A, GREB1, GRHPR, GRIN1, GRIN2C, GRIN2D, GRINA, GRIP2, GRK5, GRK6, GRM4, GRSF1, GRWD1, GSE1, GSG1L2,
GSK3A, GSK3B, GSN, GSPT1, GSTA4, GSTCD, GSTO1, GSTO2, GSTZ1, GTF2A1, GTF2A2, GTF2E1, GTF2H4, GTF2I, GTF2IRD1, GTF3C1, GTF3C2, GTF3C3, GTF3C5, GTF3C6, GTPBP10, GTPBP2, GTPBP3, GTPBP8, GUCD1,
GUK1, GUSB, GXYLT2, GYS1, H1-4, H1-5, H2AC11, H2AC12, H2AC20, H2AC21, H2AC4, H2AC6, H2AC7, H2AX, H2AZ1, H2AZ2, H2BC11, H2BC12, H2BC13, H2BC15, H2BC17, H2BC18, H2BC21, H2BC26, H2BC4,
H2BC5, H3-3A, H3C1, H4C1, H6PD, HACD1, HACL2, HAGH, HAGHL, HAMP, HAPSTR1, HARS1, HARS2, HAS3, HASPIN, HAUS4, HAUS6, HAUS7, HAX1, HBA1, HBP1, HCFC1, HCFC2, HDAC1, HDAC10,
HDAC11, HDAC2, HDAC3, HDAC4, HDAC5, HDAC7, HDAC8, HDDC3, HDGF, HDGFL2, HDLBP, HEATR1, HEATR5A, HECTD1, HECTD2, HECTD3, HECW2, HELQ, HEMK1, HENMT1, HERC3, HERC4, HERC5, HERPUD1, HERPUD2,
HES4, HESX1, HEXB, HEXD, HEXIM2, HEY1, HGFAC, HGH1, HGS, HGSNAT, HIBADH, HIF1A, HIGD1B, HIKESHI, HINT1, HINT2, HINT3, HIP1R, HIPK1, HIPK3, HIRA, HIRIP3, HIVEP1, HJV, HK2,
HK3, HLA-DMA, HLCS, HLTF, HM13, HMBOX1, HMBS, HMCES, HMCN2, HMG20A, HMG20B, HMGA1, HMGB1, HMGB2, HMGN1, HMGN4, HMGXB4, HMMR, HMOX2, HNRNPA1, HNRNPA2B1, HNRNPA3, HNRNPAB, HNRNPDL, HNRNPF,
HNRNPH1, HNRNPK, HNRNPL, HNRNPLL, HNRNPU, HNRNPUL1, HOMER3, HOOK2, HOXA10, HOXA5, HOXA6, HOXB3, HOXB6, HOXC10, HOXC9, HOXD8, HOXD9, HP1BP3, HPD, HPF1, HPN, HPS1, HPS3, HPS4, HPS6,
HR, HRAS, HRCT1, HS1BP3, HS6ST1, HSD11B1L, HSD17B12, HSD17B14, HSD17B6, HSD17B8, HSD3B7, HSDL2, HSF4, HSP90AA1, HSP90AB1, HSPA13, HSPA1A, HSPA1B, HSPA1L, HSPA2, HSPA5, HSPA6, HSPA8, HSPB1, HSPB6,
HSPB7, HSPBP1, HSPD1, HSPE1, HSPE1-MOB4, HSPH1, HTATIP2, HTD2, HTR5A, HUWE1, HYAL2, HYAL3, HYCC2, HYI, HYKK, HYPK, IAH1, IARS1, IARS2, IBA57, ICA1L, ICAM1, ID1, ID2, ID3,
IDH1, IDH2, IDI1, IER2, IER3, IER5, IFFO1, IFFO2, IFI30, IFI35, IFITM5, IFNAR1, IFRD1, IFRD2, IFT122, IFT38, IFT56, IFTAP, IGF2BP1, IGF2BP3, IGFBP3, IGFL4, IGHMBP2, IK, IKBKG,
IKZF4, IL10RB, IL11, IL11RA, IL12RB1, IL15, IL17RA, IL17RC, IL1RAP, IL22RA2, IL23A, IL2RB, IL40, IL4I1, IL4R, IL5, IL6ST, IL7R, ILF2, ILF3, ILK, ILKAP, IMMP2L, IMMT, IMPA1,
IMPA2, IMPDH1, IMPDH2, INAFM1, INF2, ING1, ING4, ING5, INKA2, INO80B, INO80B-WBP1, INO80E, INPP5B, INPP5E, INPP5K, INPPL1, INSIG1, INTS1, INTS10, INTS11, INTS12, INTS14, INTS15, INTS3, INTS4,
INTS5, INTS6, INTS9, INVS, IPMK, IPO11, IPO4, IPO5, IPO9, IPPK, IQANK1, IQCC, IQCE, IQCH, IQCN, IQSEC1, IRAK1, IRAK2, IREB2, IRF2, IRF2BP1, IRF2BP2, IRF3, IRF9, IRS1,
IRS2, IRX3, ISCA1, ISG15, ISG20, ISG20L2, ISM1, ISOC2, IST1, ISY1, ITFG2, ITGA11, ITGA2B, ITGA3, ITGA7, ITGAE, ITGAL, ITGB1, ITGB1BP2, ITGB2, ITGB3BP, ITGB4, ITGB5, ITGB7, ITGB8,
ITGBL1, ITK, ITPKC, ITPR1, ITPR2, ITPR3, ITPRIPL2, IVD, IVNS1ABP, IWS1, IZUMO1, IZUMO4, JADE1, JADE2, JAG1, JAK2, JAK3, JARID2, JMJD1C, JMJD4, JMJD6, JMJD7, JMJD8, JOSD1, JOSD2,
JPH1, JPT2, JRK, JSRP1, JTB, JUN, JUNB, JUND, JUP, KANK1, KANK2, KANK3, KANSL1, KANSL3, KANTR, KARS1, KAT14, KAT5, KAT6A, KAT6B, KAT8, KATNBL1, KAZALD1, KBTBD2, KBTBD4,
KBTBD6, KBTBD7, KCND1, KCNIP2, KCNIP3, KCNK1, KCNN4, KCTD11, KCTD13, KCTD15, KCTD18, KCTD2, KCTD20, KCTD21, KCTD3, KCTD6, KCTD7, KDELR1, KDELR2, KDM1A, KDM2A, KDM2B, KDM3B, KDM4B, KDM5A,
KDM5B, KDM6B, KDM8, KDSR, KEAP1, KGD4, KHDC4, KHK, KIAA0319L, KIAA0586, KIAA0753, KIAA0825, KIAA0930, KIAA1143, KIAA1586, KIAA1671, KIAA2013, KICS2, KIF11, KIF15, KIF16B, KIF18B, KIF21A, KIF22, KIF2C,
KIFBP, KIFC1, KIFC2, KIFC3, KITLG, KLC1, KLC2, KLF10, KLF11, KLF13, KLF2, KLF4, KLF6, KLHDC10, KLHDC2, KLHDC3, KLHDC4, KLHL11, KLHL12, KLHL17, KLHL2, KLHL20, KLHL26, KLHL27, KLHL35,
KLHL42, KLHL5, KLLN, KLRG1, KMT2A, KMT2B, KMT2C, KMT2D, KMT2E, KMT5A, KMT5B, KMT5C, KNL1, KNSTRN, KPNA7, KPNB1, KPTN, KRABD2, KRABD3, KRABD5, KRAS, KRCC1, KREMEN2, KRI1, KRR1,
KRT10, KRT15, KRT16, KRT18, KRT7, KRT8, KRT86, KRTCAP2, KRTCAP3, KSR1, KXD1, KYNU, L1TD1, L2HGDH, L3MBTL1, LACTB, LAG3, LAMA1, LAMA3, LAMC1, LAMC3, LAMP1, LAMTOR1, LAMTOR3, LAMTOR4,
LAMTOR5, LANCL2, LAP3, LARP1, LARP4B, LASP1, LAT2, LATS2, LBHD1, LBR, LBX2, LCAT, LCN12, LCN8, LCNL1, LCOR, LDAH, LDHA, LDHD, LDLR, LDLRAD3, LDLRAP1, LEMD3, LENG8, LEPR,
LEPROT, LETM2, LFNG, LGALS1, LGALS12, LGALS4, LIFR, LIG1, LIG4, LILRB3, LIMA1, LIMCH1, LIMD1, LIMS1, LIMS2, LIN37, LIN54, LIN7B, LIN9, LINGO1, LIPE, LIPT1, LIPT2, LITAF, LLGL2,
LMNA, LMNB1, LMO4, LMTK1, LMTK3, LNP1, LNPEP, LOC645967, LONP1, LONRF3, LOXL1, LOXL3, LOXL4, LPCAT3, LPGAT1, LPIN1, LPIN2, LPP, LRCH3, LRFN1, LRFN3, LRFN4, LRIF1, LRP1, LRP10,
LRP11, LRP2BP, LRP3, LRP8, LRPAP1, LRRC14, LRRC23, LRRC24, LRRC25, LRRC27, LRRC32, LRRC37A3, LRRC45, LRRC47, LRRC58, LRRC59, LRRC61, LRRC8D, LRRFIP1, LRRK1, LSG1, LSM11, LSM14B, LSM5, LSM8,
LSMEM2, LSR, LSS, LTA4H, LTAP1, LTB4R, LTBP2, LTBP4, LTBR, LTV1, LUC7L, LUC7L2, LURAP1L, LY6E, LY6K, LYL1, LYPD3, LYPLA2, LYRM2, LYRM7, LYRM9, LYSMD1, LZTR1, LZTS2, M6PR,
MACF1, MACROH2A1, MAD1L1, MAD2L1, MAD2L1BP, MADCAM1, MADD, MAF1, MAFB, MAFG, MAFK, MAGI3, MAGOHB, MAK16, MALSU1, MAMDC4, MAML1, MAML2, MAMSTR, MAN1A2, MAN1B1, MAN1C1, MAN2A1, MAN2B1, MAN2B2,
MAN2C1, MANBAL, MANEA, MAP1LC3B, MAP1LC3B2, MAP2K4, MAP2K7, MAP3K11, MAP3K12, MAP3K2, MAP3K8, MAP4, MAP4K2, MAP4K3, MAP7D1, MAPDA, MAPK12, MAPK13, MAPK15, MAPK1IP1L, MAPK6, MAPK8IP1, MAPK8IP3, MAPKAPK5, MAPKBP1,
MAPT, MARCHF10, MARCHF2, MARCHF8, MARCOL, MARK4, MARS1, MARVELD1, MAST1, MAST3, MAT2A, MAT2B, MATCAP1, MATK, MATR3, MAVS, MAZ, MB, MBD1, MBD3, MBD6, MBLAC1, MBLAC2, MBNL1, MBNL3,
MBP, MBTD1, MBTPS2, MC1R, MCAT, MCEE, MCF2L2, MCM3AP, MCM4, MCM6, MCM7, MCMBP, MCOLN1, MCRIP1, MCRIP2, MCRS1, MCTP2, MCTS1, MDC1, MDFIC, MDH2, MDK, MDM4, MDN1, MDP1,
ME3, MEAF6, MED13L, MED15, MED16, MED18, MED20, MED22, MED23, MED26, MED28, MED29, MED4, MEF2A, MEF2B, MEF2D, MEGF8, MEGF9, MEI1, MEIS1, MEIS2, MELTF, MEMO1, MEPCE, MEST,
MET, METAP1, METAP2, METRNL, METTL1, METTL13, METTL14, METTL15, METTL18, METTL21A, METTL23, METTL25, METTL25B, METTL26, METTL2B, METTL5, METTL8, METTL9, MEX3A, MEX3C, MFAP1, MFAP3, MFAP3L, MFF, MFN1,
MFN2, MFNG, MFSD11, MFSD12, MGA, MGAT1, MGAT2, MGAT4B, MGAT5B, MGLL, MGRN1, MGST1, MIA2, MIA3, MIB1, MICAL2, MICALL1, MICALL2, MICOS13, MID1IP1, MIDEAS, MIDN, MIEF2, MIER1, MIF,
MIF4GD, MIGA1, MINDY1, MINDY3, MIOX, MIPEP, MIS12, MIS18A, MIS18BP1, MISO1, MISP, MKLN1, MKNK1, MKNK2, MKRN1, MKRN2, MKRN3, MKS1, MLEC, MLF2, MLH1, MLLT1, MLLT10, MLLT3, MLLT6,
MLST8, MLX, MLXIP, MME, MMP11, MMP15, MMP17, MMP24OS, MMP25, MMP28, MMS19, MMS22L, MNAT1, MND1, MNMIP1, MNT, MOB1A, MOB3A, MOB4, MOCOS, MORF4L1, MORF4L2, MORN1, MOSPD3, MOV10,
MPC1, MPC2, MPDU1, MPG, MPHOSPH10, MPHOSPH8, MPHOSPH9, MPI, MPLKIP, MPND, MPP3, MPRIP, MPST, MPV17, MRC2, MREG, MRFAP1, MRI1, MRM1, MRM3, MRNIP, MROH1, MROH6, MRPL1, MRPL11,
MRPL12, MRPL13, MRPL17, MRPL18, MRPL21, MRPL24, MRPL27, MRPL28, MRPL3, MRPL34, MRPL35, MRPL36, MRPL38, MRPL39, MRPL4, MRPL40, MRPL42, MRPL44, MRPL45, MRPL46, MRPL48, MRPL51, MRPL52, MRPL53, MRPL55,
MRPL58, MRPL9, MRPS11, MRPS14, MRPS15, MRPS16, MRPS18B, MRPS18C, MRPS2, MRPS23, MRPS24, MRPS25, MRPS27, MRPS28, MRPS31, MRPS33, MRPS34, MRPS35, MRRF, MRS2, MRTFB, MRTO4, MSH3, MSH4, MSH5,
MSI2, MSL1, MSL2, MSLN, MSLNL, MSMP, MSN, MSRB2, MSRB3, MST1, MSTO1, MTA2, MTA3, MTBP, MTCH1, MTCH2, MTCL2, MTCP1, MTDH, MTERF2, MTERF4, MTF1, MTF2, MTFMT, MTFP1
